Organism: Bos taurus
Source: Gene Ontology annotations
Aspect: molecular function
Evidence codes: IBA biological aspect of ancestor; IEA electronic annotation

Genes annotated directly (1):
- SIGLEC1 (sialic acid binding Ig like lectin 1): enables, IBA

Genes annotated directly: enables, IEA (4):
LOC786363, PTX3, HIPK2, APCS

GO term: virion binding
Binding to a virion, either by binding to components of the capsid or the viral envelope.
Identifier: GO:0046790
Parent terms: is a protein binding
